microRNA set: Glul
Species: Mus musculus
Database: miEAA, NPInter precursor

microRNAs (2):
mmu-mir-212 mmu-mir-132
